Organism: Saccharomyces cerevisiae S288C
Source: Gene Ontology annotations
Aspect: biological process
Evidence codes: IBA biological aspect of ancestor; IDA direct assay; IEA electronic annotation; IGI genetic interaction; RCA reviewed computational analysis

Genes annotated directly (8):
- HXK1 (hexokinase 1): involved in, IBA; RCA
- GLK1 (glucokinase): involved in, IBA; RCA
- EMI2 (putative glucokinase): involved in, IBA
- NGK1 (hexokinase): involved in, IBA
- HXK2 (hexokinase 2): involved in, IBA; RCA
- PGM1 (phosphoglucomutase PGM1): involved in, IGI with PGM2 PMID:8119301; IEA
- PGM2 (phosphoglucomutase PGM2): involved in, IGI with PGM1 PMID:8119301; IEA
- PGI1 (glucose-6-phosphate isomerase): involved in, IDA PMID:1730590; IDA PMID:4570473; IBA

Further genes annotated to more specific terms (13):
- GND1 (phosphogluconate dehydrogenase (decarboxylating) GND1)
- GND2 (phosphogluconate dehydrogenase (decarboxylating) GND2)
- NQM1 (sedoheptulose-7-phosphate:D-glyceraldehyde-3-phosphate transaldolase NQM1)
- RKI1 (ribose-5-phosphate isomerase RKI1)
- RPE1 (ribulose-phosphate 3-epimerase RPE1)
- SOL1 (Sol1p)
- SOL2 (Sol2p)
- SOL3 (6-phosphogluconolactonase SOL3)
- SOL4 (6-phosphogluconolactonase SOL4)
- TAL1 (sedoheptulose-7-phosphate:D-glyceraldehyde-3-phosphate transaldolase TAL1)
- TKL1 (transketolase TKL1)
- TKL2 (transketolase TKL2)
- ZWF1 (glucose-6-phosphate dehydrogenase)

GO term: glucose 6-phosphate metabolic process
The chemical reactions and pathways involving glucose 6-phosphate, a monophosphorylated derivative of glucose with the phosphate group attached to C-6.
Identifier: GO:0051156
Synonyms: glucose 6-phosphate metabolism
Parent terms: is a organophosphate metabolic process; is a carbohydrate derivative metabolic process
Child terms with annotated genes: pentose-phosphate shunt (13)
